protein unfolding
Sus scrofa, Gene Ontology annotations

The process of assisting in the disassembly of non-covalent linkages in a protein or protein aggregate, often where the proteins are in a non-functional or denatured state.

Identifier: GO:0043335
Parent terms: is a cellular process
Aspect: biological process
Evidence codes: IBA biological aspect of ancestor; IEA electronic annotation

Genes annotated directly (2):
- PEX6 (peroxisomal biogenesis factor 6): involved in, IBA; IEA
- PEX1 (peroxisomal biogenesis factor 1): involved in, IBA; IEA

Genes annotated directly: involved in, IEA (5):
- ANGPTL4 (angiopoietin like 4)
- MYOD1 (myogenic differentiation 1)
- UBXN2B (UBX domain protein 2B)
- UBXN6 (UBX domain protein 6)
- VCP (valosin containing protein)
